sarcomere organization
Drosophila melanogaster, Gene Ontology annotations

The myofibril assembly process that results in the organization of muscle actomyosin into sarcomeres. The sarcomere is the repeating unit of a myofibril in a muscle cell, composed of an array of overlapping thick and thin filaments between two adjacent Z discs.

Identifier: GO:0045214
Synonyms: sarcomere alignment; sarcomere organisation
Parent terms: is a actomyosin structure organization; part of myofibril assembly
Aspect: biological process
Evidence codes: IBA biological aspect of ancestor; IDA direct assay; IEA electronic annotation; IGI genetic interaction; IMP mutant phenotype

Genes annotated directly (37):
- Actn (alpha actinin): involved in, IDA PMID:16699917; IMP PMID:20220848
- ball (ballchen): involved in, IMP PMID:26251439
- bru1 (bruno 1): involved in, IMP PMID:25532219
- Bsg (Basigin): involved in, IMP PMID:20220848
- bt (bent): involved in, IMP PMID:20220848; IBA
- C3G (C3G guanyl-nucleotide exchange factor): involved in, IMP PMID:20209136
- CanB2 (Calcineurin B2): involved in, IMP PMID:16297904
- cher (cheerio): involved in, IGI with Act88F PMID:28732005; IGI with sls PMID:28732005; IMP PMID:28732005
- Dg (Dystroglycan): involved in, IMP PMID:17881734
- dia (diaphanous): involved in, IMP PMID:32980309
- fln (flightin): involved in, IMP PMID:21593450
- flr (flare): involved in, IMP PMID:20220848; IBA
- how (held out wings): involved in, IMP PMID:20220848
- hts (hu li tai shao): involved in, IMP PMID:20220848
- if (inflated): involved in, IMP PMID:19879257
- kon (kon-tiki): involved in, IMP PMID:24794494
- l(2)efl (lethal (2) essential for life): involved in, IMP PMID:25715399
- Lasp (lasp): involved in, IMP PMID:25113030
- mask (multiple ankyrin repeats single KH domain): involved in, IMP PMID:26251439
- Mhc (Myosin heavy chain): involved in, IMP PMID:22496423; IBA; IEA
- Mical (Molecule interacting with CasL): involved in, IMP PMID:17350233
- Mlp84B (Muscle LIM protein at 84B): involved in, IGI with sls PMID:17535853; IBA
- MnM (myomesin and myosin binding protein): involved in, IMP PMID:33033063; IBA
- mys (myospheroid): involved in, IMP PMID:19879257
- Obsc (Obscurin): involved in, IMP PMID:20220848; IMP PMID:22467859; IMP PMID:26251439; IEA
- rhea (rhea): involved in, IMP PMID:19879257
- robo3 (roundabout 3): involved in, IBA
- rols (rolling pebbles): involved in, IDA PMID:16699917; IMP PMID:16699917
- rt (rotated abdomen): involved in, IGI with Dg PMID:17881734
- Scgdelta (Sarcoglycan delta): involved in, IMP PMID:17855453
- sls (sallimus): involved in, IMP PMID:10629221; IDA PMID:16699917; IGI with Mlp84B PMID:17535853; IEA
- spdi (split discs): involved in, IMP PMID:20220848
- tw (twisted): involved in, IGI with Dg PMID:17881734
- up (upheld): involved in, IMP PMID:121656; IBA; IEA
- wupA (wings up A): involved in, IMP PMID:15075240
- zip (zipper): involved in, IMP PMID:11784030; IEA
- zormin (zormin): involved in, IEA
